Cell type: M1 macrophage, Adipose tissue
Species: Mus musculus
Database: CellMarker 2.0
Cell Ontology: CL:0000863
Papers: Induction of heme oxygenase-1 with hemin reduces obesity-induced adipose tissue inflammation via adipose macrophage phenotype switching. Mediators of inflammation 2014 (PMID 25477711) | Fish Oil-Derived Long-Chain n-3 Polyunsaturated Fatty Acids Reduce Expression of M1-Associated Macrophage Markers in an ex vivo Adipose Tissue Culture Model, in Part through Adiponectin. Frontiers in nutrition 2015 (PMID 26528480) | High Fat Diet Attenuates the Anticontractile Activity of Aortic PVAT via a Mechanism Involving AMPK and Reduced Adiponectin Secretion. Frontiers in physiology 2018 (PMID 29479319) | The Interplay Between Tissue Niche and Macrophage Cellular Metabolism in Obesity. Frontiers in immunology 2020 (PMID 32038642) | Distinct iNKT Cell Populations Use IFNγ or ER Stress-Induced IL-10 to Control Adipose Tissue Homeostasis. Cell metabolism 2020 (PMID 32516575)
Tissue: Adipose tissue
Condition: normal

Marker genes (9):
- Cd274 (CD274 antigen): experiment (PMID 25477711)
- Il18 (interleukin 18): experiment (PMID 26528480)
- Il1b (interleukin 1 beta): experiment (PMID 29479319)
- Itgax (integrin alpha X): experiment (PMID 32516575); review (PMID 32038642)
- Ccl2 (C-C motif chemokine ligand 2): experiment (PMID 26528480)
- Il6 (interleukin 6): experiment (PMID 26528480)
- Nos2 (nitric oxide synthase 2, inducible): experiment (PMID 26528480, 29479319)
- Tnf (tumor necrosis factor): reported as TNF-alpha; experiment (PMID 25477711)
- Ccl5 (C-C motif chemokine ligand 5): experiment (PMID 26528480)
